Organism: Homo sapiens
Source: Human Reference Atlas ASCT+B tables
Organ: peripheral nervous system
References: Kawano (2003) http://dx.doi.org/10.1007/s003800300005; http://dx.doi.org/10.1007/s003800300005

Protein markers (1):
TH

Cell type: intrinsic cardiac ganglion TH neuron, peripheral nervous system
Located in: Atrial intrinsic cardiac ganglion
